extracellular ligand-gated ion channel activity (GO:0005230)
Drosophila melanogaster, FlyEnrichr library GO Molecular Function 2018

Set type: genes annotated to a Gene Ontology molecular function

Genes (28):
Ir92a Ir8a nAChRbeta3 Grd nAChRbeta2 nAChRbeta1 GluRIB CG6927 GluClalpha nAChRalpha4 Ir64a Rdl alka nAChRalpha6 nAChRalpha1 nAChRalpha7 pHCl-2 CG8916 HisCl1 nAChRalpha2 Lcch3 nAChRalpha5 nAChRalpha3 Ir84a SecCl
Ir75a NtR ort
